HIF3A (hypoxia inducible factor 3 subunit alpha)
Homo sapiens, ChEA3 tissue library, ovary

Content: genes co-expressed with the factor in samples of this tissue

Co-expressed genes (300):
NDUFB5P1, SPATA6L, EVC2, REDIC1, DRC3, ZNF785, AMER3, P2RX4, HSP90AB7P, ARHGAP42P4, RP11-535M15.2, RP5-1121H13.1, PTPRZ1, FAM90A18, FAM90A19, RP3-437C15.1, FAM90A14, FAM90A16, FAM90A9, FAM90A8, TRBV5-2, FAM90A3, CTD-2593A12.4, RP11-351I21.7, FAM90A5,
TRBVA, RP11-687F6.4, OR5AP2, FAM90A4P, SMIM8, MTND1P29, TPH2, FAM90A22, SLC24A2, STMN4, RP11-457K10.2, TMEM132D, PTMAP6, KLHL38, PCDHGB6, SYT14P1, SDCBPP1, AC005822.1, CFLAR, RP11-420H19.2, ALG14, NMNAT1P5, RP11-795H16.2, SETP9, RPL22P11,
HSPE1P10, RP11-185N2.1, RP11-690C23.5, HMGB3P27, ADAM32, BRAFP1, DNAJC17, NANOGP1, LA16C-60G3.8, RP11-216N14.7, CTAGE9, ST13P20, KLB, PRORY, ACMSD, AC005251.3, HLA-T, MTX2, CTD-2012J19.1, CPQ, RNF5P1, AKTIP, FMO8P, CTD-2013N17.1, RP11-894J14.5,
BANF2, CHRND, FAM184A, RP11-2H8.4, ZNF670-ZNF695, AC006116.22, AC073264.10, FAM90A13, NKAP, RPL19P18, ZRSR2P1, OR2A2, RP11-334E6.2, RP11-266K4.1, PRR19, DZANK1, TARS3, RASGRP3, LEP, RP11-434D12.1, MTND5P28, RP11-694O4.1, HSPD1P9, LTV1P1, RPS6P2,
CTC-479C5.12, NLRP8, RDH8, GFAP, FRG2C, BCAP31P1, DPPA2P4, FAM86EP, USP17L7, KCNJ11, RP11-271C24.3, AC006427.2, CCR4, FTO, CASR, CROCCP3, ZNF559-ZNF177, NPHP1, GDPGP1, NAT8, FRG2, AC010287.1, RPL5P14, RP11-346M5.1, ELOA3BP,
ACAP1, USP17L18, ALG1L6P, CRMP1, AS3MT, RREB1, AP003068.18, RPSAP36, PHKA1P1, AC006014.7, RYR1, GOLPH3L, WI2-89927D4.1, BTLA, AP004289.1, PPP1R3C, RP11-668G10.2, RP11-38O23.4, ENPP7P10, C4orf36, GEMIN6, GBP1P1, INPP4A, BCAM, KRT19P2,
RP11-10O17.1, SCGB3A2, TYRO3P, CYSLTR1, LILRA5, CBLB, TMEM182, PAXIP1, TRIM24, KDM3A, NMD3P1, FER1L5, RP11-307A17.2, GGTLC3, POGLUT2P1, ZC3H12D, BCL6, RP11-617J18.1, CLK2, BICRA, DR1, RSPO1, RP11-624J6.2, SLC28A2, LRRN4CL,
AC004945.1, U2AF1L4, TCTN1, SLFN12L, RP11-404P21.8, RP11-357G3.2, ZNF736, TPRXL, TMEM266, SP1, SLC16A14P1, UVSSA, P2RY8, CTB-134H23.3, ZNF630, IGSF9, PACRGL, RP11-805L22.2, SPMIP8, IL10RA, RBM44, MPV17L, AC091493.1, TEX55, SIN3A,
UBE2Q2P10, USP17L24, USP17L25, USP17L26, ZSCAN5A, GOLGA2P3Y, GTF2IRD2P1, HELB, NOL4L, NICN1, QRICH2, EDA, DNAAF10, CFAP54, MYCBPAP, SNX25P1, GRIK1, PLA2G4C, RP11-46A10.6, SLFN5, TRIM22, NAV1, ZNF169, OR5M6P, ARL11,
RPP14, RP11-196I18.3, PVRIG, EP400P1, GUSBP5, RP11-567M21.3, ATG7, ATAD3C, PCDHA10, ING5, ZBTB8A, PAQR7, TMEM45A, TRPV6, APOBEC3G, ATP1B4, RP11-927P21.7, NFKBIB, EFHD2, ADGRD2, SULT1B1, STAG3L4, LRRC19, DIPK2B, KCNB1,
HEPACAM, FSD2, FAUP1, SYNGAP1, CTA-313A17.3, KIF21B, HOXB13, AP000349.1, AP000349.2, DRC11, AC108925.1, NEUROD1, TAS2R39, CCDC163, GTF2IRD1P1, MTMR12, TBC1D8B, ZNF302, GIPR, GLP1R, STARD8, RP11-489M13.1, RP11-514P8.6, ORC4, TMEM212,
UGT2A1, AC017081.1, AC017081.3, CA14, HLA-V, MTCO1P22, NPM1P6, KCNJ2, ZNF726, CD209, LRRC69, GS1-124K5.2, LPAR4, SYS1-DBNDD2, DUSP8P2, DBP, RNPC3, HTN3, AP4S1, RP11-44M6.3, ZNF814, DPY19L2P2, RP11-956A19.1, RP11-291L19.1, RP11-749H20.3
